microRNA set: laminin-3 complex (GO:0005608)
Species: Homo sapiens
Database: miEAA, GO Annotations indirect mature

microRNAs (3):
hsa-miR-124-3p, hsa-miR-196b-5p, hsa-miR-484
